Organism: Homo sapiens
Source: miEAA, miRTarBase mature

microRNAs (11):
- hsa-miR-362-3p
- hsa-miR-620
- hsa-miR-4683
- hsa-miR-329-3p
- hsa-miR-1270
- hsa-miR-581
- hsa-miR-4752
- hsa-miR-6833-5p
- hsa-miR-6865-3p
- hsa-miR-8485
- hsa-miR-7847-3p

microRNA set: C1orf116
